# formoterol CTD 00000665

Organism: Homo sapiens
Source: Enrichr library DSigDB
Set type: genes related to a drug: targets, kinase assay hits, perturbation signatures and literature links
Resource: http://tanlab.ucdenver.edu/DSigDB/DSigDBv1.0/

Genes (21):
- ACTA2 (actin alpha 2, smooth muscle)
- ADRB1 (adrenoceptor beta 1)
- ADRB2 (adrenoceptor beta 2)
- ADRB3 (adrenoceptor beta 3)
- BCL2 (BCL2 apoptosis regulator)
- CCL5 (C-C motif chemokine ligand 5)
- CD44 (CD44 molecule (IN blood group))
- CSF2 (colony stimulating factor 2)
- CXCL8 (C-X-C motif chemokine ligand 8)
- CYP2C19 (cytochrome P450 family 2 subfamily C member 19)
- CYP2D6 (cytochrome P450 family 2 subfamily D member 6 (gene/pseudogene))
- FGF2 (fibroblast growth factor 2)
- FN1 (fibronectin 1)
- IL4 (interleukin 4)
- MAPK1 (mitogen-activated protein kinase 1)
- MAPK3 (mitogen-activated protein kinase 3)
- NR3C1 (nuclear receptor subfamily 3 group C member 1)
- RNASE3 (ribonuclease A family member 3)
- SLC22A3 (solute carrier family 22 member 3)
- THY1 (Thy-1 cell surface antigen)
- TSHR (thyroid stimulating hormone receptor)
